# positive regulation of lamellipodium organization

Organism: Canis lupus familiaris
Source: Gene Ontology annotations
Aspect: biological process
Evidence codes: IEA electronic annotation

Any process that activates or increases the frequency, rate or extent of lamellipodium organization.

Genes annotated directly (1):
- CARMIL1 (capping protein regulator and myosin 1 linker 1): involved in, IEA

Further genes annotated to more specific terms (15):
- A0A8I3Q4R3
- AKIRIN1 (akirin 1)
- AVIL (advillin)
- CORO1C (coronin 1C)
- GNG2 (G protein subunit gamma 2)
- MSTN (myostatin)
- NCKAP1 (NCK associated protein 1)
- OCLN (occludin)
- RAC2 (Rac family small GTPase 2)
- RAC3 (Rac family small GTPase 3)
- RREB1 (ras responsive element binding protein 1)
- TWF2 (twinfilin actin binding protein 2)
- VIL1 (villin 1)
- WASF2 (WASP family member 2)
- WNT1 (Wnt family member 1)

Identifier: GO:1902745
Synonyms: up regulation of lamellipodium organization; up-regulation of lamellipodium organization; upregulation of lamellipodium organization
Parent terms: is a positive regulation of cell projection organization; is a regulation of lamellipodium organization
Regulates: positively regulates lamellipodium organization
Child terms with annotated genes: positive regulation of lamellipodium assembly (11); positive regulation of lamellipodium morphogenesis (4)
